Gene set: intralaminar nuclei
Species: Mus musculus
Database: Enrichr library Allen Brain Atlas
Set type: genes expressed above or below the brain average in a brain structure
Resource: http://www.brain-map.org/

Up-regulated or higher (301):
Slc23a2, Fam20c, Osbpl5, Coro2a, Eml1, Il15ra, Tbc1d25, Tiam1, Cenpk, Acsl3, Gpat2, Snapc5, Mrps28, BOD1L1, Cbx4, Tlcd4, Zfp804a, Kcnj12, Lypd6, Fam110b, Dhx35, Ctrc, Ntng1, Plekhg1, Ero1b,
Ppp2r5d, Grid2ip, Rab37, C2ORF88, Ramp3, Nr1d1, Galnt17, Zmat4, LHFP, Adamts19, Taf1, Rabepk, Prox1, Cacna1g, Plcb4, Phactr4, Zscan5b, Syt9, Plekha7, Gabra4, Sptlc2, Cdyl, Far2, B4galt5, Ctnnd1,
Irag1, Fgf16, Cxcl5, Zfp423, Tmem131, Capn10, Extl3, Rgs16, Scarf1, Adgrf1, Tgds, Afap1, Scai, Hmmr, Sdk2, Slitrk3, Nr3c1, Cit, Rgs8, Inpp5a, Tnnt1, Gjc1, Setd7, Esyt2, Rcsd1,
Ddhd1, Mrgprd, Chrnb2, Arhgap28, Tafa4, Bok, Anapc7, Xylt2, Flnb, Rhbdd3, Kitl, Mgst3, Tektl1, Pstpip1, AIM1, Timp3, Tanc1, Epha8, Samd5, Atp11a, Cnksr3, Ccdc134, Angptl2, Irf8, Sh3kbp1,
Abhd12b, Rnf220, Fem1c, Cemip2, Aoc3, Vav3, Lrtm2, F2r, Drd3, Kcnc2, Chml, Arsj, Gtf2ird1, Atp10a, Secisbp2l, Apold1, Marco, Rell1, Tmem163, Gkn2, Rreb1, Ctnnb1, Creg1, Heg1, Otx2,
Ogg1, Iqce, Phactr2, Zfp579, Ccdc136, Myo1b, Col6a6, Lef1, Adarb2, Adarb1, Crybb3, Rorb, Clmn, Gdpd5, Pdcd1, Cacna1c, Iyd, Ifnb1, Prkch, Lsm6, Tspan33, Gbx2, Pcdha5, Bmal1, Spock3,
Gss, Cd8b1, Klk10, Gabrd, Gpr12, Inpp4b, Rttn, Cntn4, Arl3, Rims2, Sun2, Elmo1, Tcf7l2, Cdkl1, Slc29a1, Hoxa2, Sash1, Chrna4, C9ORF142, Ift57, Nfatc1, Adra2b, Slitrk6, Tln2, Grm1,
Rab4a, Col2a1, Epn3, Opn3, Epha1, Akap10, Adgrf5, Gtsf1, Dnaaf19, Gbe1, Gba2, Zdhhc22, Myo5c, Shc3, Prkcd, Nherf1, Ogfrl1, C1ORF174, Eml3, Fryl, Acvr2b, Ccm2, Serpina10, Nt5dc3, Zap70,
Akr1e1, Adgra1, Nanos3, C1qtnf6, Gabrb2, Rora, Nhlh2, Megf9, Osbpl3, Chst2, Rims3, Mst1, Tspan14, Prc1, Tnc, Ankrd34c, Ppard, Wnk2, Ptpn3, Agfg1, Chst11, SLC35E2B, Iah1, Prkg2, St6galnac1,
Ptpn4, Olr1, Trpc3, Cpsf3, Rrad, Wnt4, Amotl1, Kdm3b, Rhobtb3, Tmprss3, Rasl11a, Uros, Oprm1, Pdp1, Ppp4r4, Atp11c, Glod5, Snx29, Sh3d19, C16ORF96, Kcna4, Ttc19, Hlf, Or6n1, Zdhhc11,
Ybey, Lrrtm1, Slc25a37, Rbfox1, Paqr8, Ces5a, Cwh43, Rbms1, Irs2, Nrip3, Ddah1, Tbck, Pcdhgc3, Gpr4, Fhdc1, Arsa, Neil2, Hrh3, Avpi1, Pakap, Gdf11, Cacng5, Apbb2, Oc90, Septin10,
Vangl1, Synj2, Meox2, Adamts15, St3gal4, Hexim1, Pkmyt1, Tecta, Chst8, Fabp1, Tiparp, L1cam, Shisal1, Pou5f2, Plpp4, Socs6, Mrpl51, Mex3c, Entrep1, Trim39, Or14j1, Tars1, Slc36a2, Trpm6, Rasgef1b,
Gpr153

Down-regulated or lower (300):
Retn, Slc5a3, Pid1, Polr2b, Gmfb, Esm1, Csk, Sgcd, Fosl2, Gmppb, St8sia4, Lifr, Ebf1, Hcrtr1, Tbc1d1, Mboat7, Mcrip2, Topors, Cyp24a1, Pkia, Kcnc4, Art4, Gabra6, Crybb1, Parm1,
Fscn2, Ptgr2, Gpr85, Chst15, Cripto, Fgf15, Xirp1, Lrrc1, Scg3, Muc6, Pals1, Pak3, Zfyve26, Atp2b4, Pbx3, Eif4enif1, Slc19a2, Brd8, Asphd2, Carm1, Igfbp6, Golga7b, Prkacb, Ppil1, Cul7,
Gtf2h2, Crhr1, Nudt16, Pcsk1, Slc32a1, Atp8a1, Tmed6, Fundc1, Adgrl2, Best2, Lsm2, Nufip1, Msgn1, Rhbdd1, Arl4a, Ccl2, Brd3, Gpr171, KIAA0895, Slc27a2, Gfra2, Rtl5, Ssbp2, Ttll12, Dhrs7,
Dgkd, Pde1a, Izumo1r, Snai2, Trpc7, Samd4, Nat2, Egfr, C8ORF4, Srgap3, Slc35f1, Scrg1, ZNF438, Slc68a1, Prmt2, Mctp1, Atp13a3, Bcr, Ecel1, Spag1, C5ar1, Trpc5, Mc4r, Utrn, Vamp4,
Reln, Ubr1, Kcnk13, Cpa1, Erbb4, Srpra, Ppip5k2, Adcy7, Coq4, Gucy1a1, Erap1, Mest, Rps19, Ppm1d, Radil, Clec1b, Vars2, Oxa1l, Sox14, Ctss, Wdhd1, Fstl5, Golph3l, Arnt2, TAS2R7,
Tmtc1, Gcnt2, Bach1, Golt1a, Slc5a11, Fuz, Washc1, Trerf1, Dhcr7, Mlc1, Impa2, Iqsec3, Tle3, Col6a2, Rbbp8, Il2rb, Inhbc, Itfg1, Peg10, Pdgfd, Cdh18, Scgb3a1, Cdx2, Ids, Mex3a,
Atmin, Grxcr2, Zg16, Pfkfb3, Mcoln3, Prss12, Onecut2, Pif1, Psapl1, Fxyd6, Mpped2, Ccdc39, Rgs10, Cygb, Rpp25, Slc33a1, Mapre1, Hps4, Rabl3, Afdn, Ccdc126, Meis2, Faim, Kcnv2, Tmem131l,
Usp25, Gmds, Foxb1, Pabpc4, Gad1, Dcaf17, Tacr3, Pax9, Penk, Ctxn1, Phactr1, Mrpl35, Ppp1r7, Cnr1, Ngef, Kifc1, Lias, S100a10, Rasgef1c, Pgrmc2, Rab43, Sorcs1, Trappc2l, Snx17, Ppm1m,
Alcam, Fbxo10, Grem2, Atp6v0a4, Tulp4, Pard3, Sgpp1, Negr1, Sla, Bpifa3, Vat1l, Tmprss6, Neurl1a, Apoc2, Sema3a, Col6a1, Crh, Shroom2, OR2T8, Mthfd2, Slc6a1, Septin14, Inpp5f, Gad2, Ccl22,
Rps20, Neto1, Slc22a13, Rftn1, Rps12, Pef1, Kcnip1, Gab2, Gabrg1, Dgkb, Psenen, Gng11, Vangl2, Tmem91, Frrs1, Hsd17b11, Nova1, Cblc, Zdhhc20, Nfxl1, Hpcal1, Kit, Marchf4, Rapgef4, Psd,
Clec12a, Ercc6l, Sh3rf3, Pde3b, Lmo2, C12ORF43, Ap1g2, Dtnbp1, Gstm4, Stx19, Serpini1, Bub1, Sdr16c5, Cldnd1, Dok5, Jam2, Soat2, Acat2, Rab3b, Asl, Syn3, Mtfr1, Hcn1, Trdn, Dpysl4, Ido1,
Hnmt, Grpr, Slc26a8, Marcksl1, Nsmce1, Dlg2, Xbp1, Cdkn2c, Slit2, Fuca2, Marchf1, Timp1, Pde1c, Synpr, Sfrp1, Fhl5, Ubash3b, Rassf8, Cep192, Kcne2, Sspo, Lair1, Mtss2, Dsc3
